Organism: Homo sapiens
Source: GeneSigDB
Tissue: Esophagus
Study organism: Human
Platform: affy_U133_X3P
Source paper: PMID 18927283, Table2a1

Genes (23):
- ALDOB (aldolase, fructose-bisphosphate B)
- ANPEP (alanyl aminopeptidase, membrane)
- C3 (complement C3)
- CAMK2N1 (calcium/calmodulin dependent protein kinase II inhibitor 1)
- FABP1 (fatty acid binding protein 1)
- FIGNL1 (fidgetin like 1)
- FPR1 (formyl peptide receptor 1)
- H2AC11 (H2A clustered histone 11)
- HPGD (15-hydroxyprostaglandin dehydrogenase)
- HSD17B2 (hydroxysteroid 17-beta dehydrogenase 2)
- LCN2 (lipocalin 2)
- MCM10 (minichromosome maintenance 10 replication initiation factor)
- MDC1 (mediator of DNA damage checkpoint 1)
- MEP1A (meprin A subunit alpha)
- MMP1 (matrix metallopeptidase 1)
- MMP12 (matrix metallopeptidase 12)
- PPP2CB (protein phosphatase 2 catalytic subunit beta)
- PTPN7 (protein tyrosine phosphatase non-receptor type 7)
- S100A9 (S100 calcium binding protein A9)
- SCRN1 (secernin 1)
- TFF1 (trefoil factor 1)
- TIAL1 (TIA1 cytotoxic granule associated RNA binding protein like 1)
- TOP2A (DNA topoisomerase II alpha)

Signature: Esophagus_Sabo08_24genes
Table 2. Differentially Expressed Genes Confirmed by Real-Time Quantitative PCR; Real-time quantitative PCR was used to verify changes in those genes whose expression according to the microarray analysis showed the greatest differential expression between nondysplastic BE and HGD (16 upregulated and 11 downregulated)
